Highly expressed in Fibroblast periodontal ligament
Rattus norvegicus, miEAA, Cellular miRNAome Highly expressed mature

microRNAs (11):
rno-let-7c-5p, rno-miR-100-5p, rno-miR-125b-5p, rno-miR-127-3p, rno-miR-191a-5p, rno-miR-21-5p, rno-miR-22-3p, rno-miR-221-3p, rno-miR-222-3p, rno-miR-27a-3p, rno-miR-30a-5p
